Organism: Homo sapiens
Source: miEAA, NPInter mature

microRNAs (51):
- hsa-miR-424-3p
- hsa-miR-525-3p
- hsa-miR-1244
- hsa-miR-34c-3p
- hsa-miR-412-3p
- hsa-miR-1297
- hsa-miR-26b-3p
- hsa-miR-512-3p
- hsa-miR-1292-5p
- hsa-miR-98-5p
- hsa-miR-548i
- hsa-miR-218-1-3p
- hsa-miR-4291
- hsa-miR-196a-3p
- hsa-miR-135b-3p
- hsa-miR-4306
- hsa-miR-103a-2-5p
- hsa-miR-26a-2-3p
- hsa-miR-4465
- hsa-miR-548d-3p
- hsa-miR-548b-3p
- hsa-miR-142-3p
- hsa-miR-449b-3p
- hsa-miR-548a-5p
- hsa-miR-559
- hsa-miR-107
- hsa-miR-195-3p
- hsa-miR-24-2-5p
- hsa-miR-548w
- hsa-miR-29b-2-5p
- hsa-miR-185-3p
- hsa-miR-665
- hsa-miR-548h-5p
- hsa-miR-486-3p
- hsa-miR-3202
- hsa-miR-548j-5p
- hsa-miR-16-1-3p
- hsa-miR-15b-3p
- hsa-miR-3185
- hsa-miR-548c-3p
- hsa-miR-497-3p
- hsa-miR-346
- hsa-miR-1207-3p
- hsa-miR-4316
- hsa-miR-520a-3p
- hsa-miR-449a
- hsa-miR-124-3p
- hsa-miR-15a-3p
- hsa-miR-125b-1-3p
- hsa-miR-4270
- hsa-miR-34a-3p

microRNA set: TBC1D13
